Organism: Mus musculus
Source: Enrichr library ChEA 2022
Set type: target genes near binding peaks of a transcription factor in ChIP experiments
Resource: https://maayanlab.cloud/chea3/

Genes (1478):
Grp, Aak1, Aanat, Aatf, Abcb10, Abcb8, Abcc10, Abhd6, Abhd8, Abl1, Ablim1, Ablim2, Abr, Acaa2, Acad8, Acadm, Acads, Acbd5, Acbd7, Acot1, Acot2, Acot7, Acss2, Actn1, Actr10,
Actr2, Actr8, Acvr1b, Acvrl1, Adamts10, Adamts19, Adat1, Adcy3, Adcy4, Adcy8, Adk, Aebp2, Afmid, Ager, Agl, Agpat2, Agpat4, Agrp, Ahdc1, Ahnak, Ahsa1, Aire, Akap1, Akap12, Aktip,
Alcam, Aldh1a2, Aldh2, Aldoa, Aldoc, Alg10, Alg2, Alms1, Alox15, Alx3, Ammecr1, Ampd3, Anapc11, Ank1, Ank3, Ankfy1, Ankmy1, Ankrd24, Ankrd28, Ankrd40, Ankrd42, Anln, Anp32b, Anp32e, Aoc2,
Aoc3, Aox1, Ap3m1, Apaf1, Aplp1, Apobec1, Apoc2, Apoc4, Apold1, App, Aqp2, Aqp7, Arfgef1, Arhgap27, Arhgef16, Arhgef19, Arhgef2, Arhgef4, Arid1b, Arid5a, Arid5b, Arl5c, Arl6ip1, Arl8a, Armc10,
Armcx1, Arpc2, Arpc4, Arpc5, Arrdc3, Artn, Arv1, Asb10, Asb16, Asphd2, Ass1, Astn2, Asxl2, Atcay, Ate1, Atf2, Atf4, Atf5, Atg5, Atg9a, Atg9b, Atox1, Atp13a2, Atp6ap2, Atp6v0d1,
Atp6v0e2, Atp9a, B3gat2, B3gnt7, B4galnt1, Bad, Bag3, Bahd1, Bak1, Bard1, Barx2, Baz2a, Bcas2, Bckdk, Bcl11a, Bcl11b, Bcl2l1, Bcl7a, Bin1, Birc5, Blcap, Bmi1, Bmper, Bmpr2, Bnip3,
Bnip3l, Bola2, Boll, Bpgm, Brca2, Brd8, Brip1, Brpf3, Bsx, Btbd9, Btn1a1, C1ra, C5ar1, Cab39l, Cables2, Cacna1d, Calcoco1, Calm3, Capg, Capn10, Capn12, Capn5, Card10, Cat, Catsper2,
Cbl, Cbln1, Cbln3, Cbln4, Cbr3, Cbx5, Cbx6, Cbx7, Ccbe1, Ccdc117, Ccdc43, Ccdc9, Ccdc97, Ccin, Ccnc, Ccnd3, Ccni, Ccnk, Ccr8, Cct5, Cd151, Cd164l2, Cd248, Cd46, Cd47,
Cd52, Cd9, Cd99l2, Cdc25b, Cdc42ep4, Cdk5r1, Cdk5rap3, Cdkl3, Cdkn1a, Cds1, Cdyl2, Cebpa, Cebpb, Celsr2, Cenpa, Cenpb, Cetn3, Cfl1, Cggbp1, Chaf1a, Chchd5, Chchd7, Chd2, Chd3, Chd5,
Chd9, Chka, Chrm4, Chrnb2, Chrnd, Chst12, Chst7, Chst8, Chtf18, Cic, Cideb, Ckb, Cklf, Clcf1, Clcn6, Cldn11, Cldn7, Clec12a, Cmas, Cmklr1, Cmtm8, Cnih3, Cnih4, Cnn2, Cnot12,
Coasy, Cobl, Cobll1, Col11a2, Col1a1, Colec12, Commd3, Commd6, Commd9, Comtd1, Cops5, Coq10a, Cort, Cox6b2, Cox7a2l, Coxfa4l2, Crcp, Crct1, Creld1, Crip1, Crip3, Cripto, Crybb3, Cryga, Csnk1g1,
Csnk2a1, Csnk2b, Cspp1, Cstb, Cstf2t, Ctnnal1, Ctnnb1, Ctr9, Ctsf, Ctsw, Ctxn1, Cul7, Cxxc1, Cyba, Cyfip2, Daam1, Dab1, Dact2, Dazap1, Dbi, Dbndd1, Dbp, Dbx1, Dctn2, Dctn6,
Dcun1d4, Dcxr, Ddah1, Ddit3, Ddx25, Ddx4, Ddx5, Ddx50, Dedd2, Def6, Dennd2c, Denr, Depdc1b, Det1, Dffb, Dgcr2, Dgka, Dgke, Cit, Dhh, Dhps, Dhrs4, Dhx15, Dhx35, Dido1,
Dip2c, Dis3, Dkk4, Dap3, Dll4, Dlx3, Dlx5, Dmbx1, Dmpk, Dmrta2, Dmtn, Dnajb4, Dnajc12, Dnajc8, Dnajc9, Dnmt3a, Dnmt3l, Doc2b, Dock1, Dot1l, Dpep1, Dpep3, Dpy19l3, Dpysl2, Dpysl5,
Drc4, Dscaml1, Dtx4, Dtymk, Dusp1, Dusp23, Dut, Dux, Dvl2, Dync1h1, Dync1i2, Dync1li2, Dync2h1, Dynlt3, Dyrk1a, Dyrk1b, Dysf, E2f2, E2f3, Ebf2, Ebf4, Echdc3, Edc3, Edem1, Edn1,
Ednrb, Efemp2, Efna1, Efna3, Efna4, Efnb1, Egln2, Egr1, Ehmt1, Ehmt2, Eif2ak1, Eif2ak3, Eif2b1, Eif4e, Eif4ebp2, Eif5a, Eif5a2, Elavl3, Ell2, Elovl6, Eno3, Entpd4, Epas1, Epb41l1, Epb41l3,
Epha10, Epha7, Epn1, Epor, Eppk1, Eps8, Ergic2, Ern1, Erp29, Esf1, Esrra, Etaa1, Ets2, Exosc4, Ext2, Eya4, Ezh1, F2r, Fads6, Fancd2, Fancm, Fasn, Fbln1, Fbxl12, Fbxl13,
Fbxl15, Fbxl18, Fbxl4, Fbxl8, Fbxo15, Fbxo30, Fbxo31, Fbxo42, Fbxo46, Fbxo6, Fbxo7, Fbxw2, Fcho1, Fdxr, Fem1a, Fgd6, Fgf1, Fgf12, Fgf21, Fgf4, Fgf6, Fhl3, Fkbp10, Fkbp3, Fkbp8,
Fkrp, Flad1, Flna, Flnc, Fmnl1, Fmnl2, Fndc3a, Fntb, Foxc2, Foxd1, Foxj1, Foxl1, Foxn4, Foxo6, Foxp4, Foxq1, Foxr1, Fpgs, Frs2, Fsip1, Fubp1, Fus, Fut1, FUT10, Fxyd3,
Gab1, Gabbr1, Gabra4, Gadd45b, Galnt6, Galp, Gamt, Ganab, Gapdh, Gart, Gas2l1, Gata2, Gca, Gcat, Gcnt1, Gdf11, Gdf3, Gem, Gemin7, Gfm2, Gfod2, Gfra1, Gga1, Galt, Gjb2,
Glb1, Gldc, Gldn, Glrx, Gls, Glt1d1, Glud1, Cycs, Gmfb, Gmppa, Gna15, Gnai3, Gnal, Gnas, Gnb2, Gng4, Gnl2, Gnpda2, Golga7, Gpa33, Gpaa1, Gpbp1, Gpc2, Gpc6, Gphn,
Gpr137, Gpr146, Gpr153, Gpr157, Gpr162, Gpr180, Gpr3, Gpr45, Gpr84, Gpsm3, Gpx3, Gramd1a, Grhl3, Grin2d, Grk6, Grn, Grtp1, Gsc, Gsg1, Gsg1l, Gsto1, Gstz1, Gtf2h2, Gtf2h3, Gtf2i,
Gtf2ird2, Gtf3c5, Gtpbp2, Gucy1a2, Guk1, Gusb, Hacl2, Hcfc1r1, Hdgf, Hdhd3, Helz, Hes1, Hes5, Hexim2, Hipk4, Hlcs, Hmg20b, Hmga1, Hmgb1, Hmgn1, Hmgn3, Hmx2, Hormad2, Hoxa1, Hoxa5,
Hoxa6, Hoxb1, Hoxc10, Hoxc12, Hoxd1, Hoxd10, Hoxd13, Hr, Hrc, Hrh3, Hs3st5, Hsbp1, Hsd17b1, Hsd17b2, Hsf4, Hspb1, Hspb6, Hspd1, Hspe1, Hyou1, Icam4, Icam5, Id1, Id2, Id4,
Ier5l, Ifitm1, Ifitm2, Ifitm5, Ift38, Ift57, Igf1r, Igfbp3, Igsf21, Igsf9, Il12b, Il18, Il22ra1, Ilk, Impact, Ing5, Inpp5f, Insl3, Insm1, Ints4, Ints5, Ipo9, Ippk, Iqce, Iqgap3,
Ireb2, Irs2, Irx3, Irx4, Isl2, Itga6, Itga7, Itgb1, Itpka, Jak3, Jam2, Josd2, Jph4, Kazald1, Kcnc4, Kcne1, Kcng1, Kcnh5, Kcnj10, Kcnj4, Kcnk13, Kcnk6, Kcnq5, Kcnv2, Kctd10,
Kctd12, Kctd15, Kctd17, Kctd8, Kdelr3, Keap1, Khdrbs2, Kif14, Kif1c, Kif20a, Kif21a, Kif26a, Kif5a, Kif5c, Kifc3, Klf4, Klf9, Klhl22, Klhl28, Klhl9, Klk15, Kpna2, Kremen2, Krtcap2, Krtdap,
L2hgdh, Lama4, Lamb2, Lamc3, Lat, Lbr, Lcat, Lce1m, Lck, Lcorl, Ldb1, Ldlr, Ldlrap1, Lemd1, Lhfpl3, Lhx1, Lhx3, Lhx9, Limk1, Lipa, Lipe, Lmbr1, Lmbrd1, Lmna, Lmtk2,
Lmx1b, Lnx2, Loxl1, Lrfn3, Lrrc10, Lrrc2, Lrrc23, Lrrc47, Lrrc61, Lrrc8d, Lrrtm3, Lsm8, Lst1, Lta4h, Ltb4r2, Lypla2, Lyrm7, Mad2l1, Mad2l2, Mafb, Man2a2, Manbal, Maoa, Map1lc3b, Map2k3,
Map2k7, Map3k12, Map4k2, Map4k5, Mapda, Mapk11, Mapk7, Mapkapk2, Mapt, Mark2, Masp2, Mast2, Maz, Mbd6, Mcam, Mcat, Mccc2, Mcm2, Mcph1, Mcrs1, Mcts2, Mdc1, Mdfi, Mdk, Med18,
Med6, Megf9, Meig1, Mest, Mettl3, Mettl4, Mfap2, Mfap3l, Mfsd8, Mgat3, Mical1, Mif4gd, Mitf, Mlf2, Mllt1, Mllt6, Mlph, Mlxipl, Mmp15, Mns1, Moap1, Mocs1, Mogat2, Mov10, Mro,
Mrpl34, Mrpl55, Mrps6, Msi1, Msi2, Msln, Mst1r, Mtap, Mthfd2, Mthfr, Mtmr12, Mtmr2, Mtr, Mtss1, Mus81, Mybl2, Mycn, Myg1, Myo1c, Myo1e, Nags, Nanog, Nanos1, Nap1l5, Ncam2, Ncdn,
Ncoa3, Ncor2, Drg1, Ndufa6, Ndufs7, Negr1, Nek3, Nek6, Neto2, Nf2, Nfam1, Nfatc1, Nfatc2, Nfkb1, Nfkbia, Nfrkb, Nfxl1, Nherf4, Nhlrc1, Nid2, Nin, Nipbl, Nkiras2, Nnat, Myc, Nol3,
Npb, Npepps, Npff, Nr0b1, Nr0b2, Nr2f6, Nr3c1, Tec, Nrbf2, Nrbp1, Nsd1, Nsun2, Nsun5, Nt5dc1, Nuak1, Nudt8, Nudt9, Nup107, Nup210, Nup62, Nupr1, Oaz1, Ogdhl, Olfm1, Olfml3,
Olig2, Onecut1, Opa1, Oplah, Oprk1, Id3, Osbp, Osbpl5, Osr2, Otop3, Otos, Otx1, Otx2, Ovol1, Ovol2, Oxct1, Oxr1, P2ry6, Pabpc4, Pabpn1, Padi3, Padi4, Padi6, Paip1, Pank4,
Panx1, Papolb, Paqr4, Paqr6, Paqr8, Pard6b, Parp14, Pax7, Pbx2, Pbx3, Pcdh8, Pcdh9, Pcdhga10, Pcdhga11, Pcdhga2, Pcdhga3, Pcdhga5, Pcdhga8, Pcdhgb4, Pcdhgb5, Pcdhgb6, Pcdhgb7, Pcolce2, Pcsk9, Pdcd6ip,
Pdcd7, Pdcl, Pde4a, Pde6a, Pde9a, Pdgfb, Pdia3, Pdik1l, Pdlim1, Pdlim7, Pdrg1, Pds5b, Pdzd4, Pebp1, Peg3, Pelp1, Pex10, Pex26, Pfkp, Pfn1, Pfn4, Pgc, Pgd, Pgm2l1, Pgs1,
Phf21a, Phf21b, Phox2a, Pias3, Pigs, Pik3c3, Pik3cd, Pik3r1, Pip5k1c, Pja1, Pkd2l2, Pla2g1b, Pla2g5, Plag1, Plaur, Plcxd1, Plekha4, Plekhf1, Plekhg1, Plod2, Plp2, Plrg1, Plscr3, Plscr4, Plvap,
Plxnd1, Pmm2, Pnpla1, Pnpla5, Podxl2, Pogk, Pold3, Poldip2, Poldip3, Pole4, Poll, Polm, Poln, Polr2e, Polr3f, Polr3g, Pomt2, Pon2, Ppan, Ppfibp2, Ppm1a, Ppm1h, Ppp1r12a, Ppp1r15b, Ppp1r1b,
Ppp1r2, Ppp1r9a, Ppp4c, Ppp4r2, Prdm2, Mbp, Prkab2, Prkag2, Prkca, Prkch, Prkcsh, Prkcz, Pkd2, Rax, Prkrip1, Prkx, Prmt5, Prmt6, Prmt8, Proz, Prpf6, Prr3, Prrt3, Cap1, Psd,
Psen1, Psmb10, Psmb5, Psmb6, Psmb9, Psmc3, Psmc6, Psmd6, Ptch1, Ptger2, Ptges2, Ptges3, Ptov1, Ptpn13, Ptpn14, Ptpn18, Ptpn6, Ptpn9, Ptprg, Ptprs, Pts, Pus3, Qtrt1, Rab19, Rab25,
Rab32, Rab3il1, Rab40b, Rab4b, Rab5b, Rabgef1, Rad50, Rad52, Rai14, Ralgps2, Ranbp1, Rap1b, Rap1gds1, Rapgef3, Rarg, Rarres2, Rasa1, Rasgrf1, Rasgrp1, Rasip1, Rassf3, Raver2, Rbbp4, Rbbp5, Rbbp7,
Rbm24, Rbm8a, Rcbtb1, Rcn3, Rdx, Reep4, Rela, Rfc5, Rfwd3, Rfx3, Rfxap, Rgl2, Rgl3, Rgma, Rhob, Rhod, Rhou, Rin3, Ripk3, Rnaseh2b, Rnf103, Rnf167, Rnf168, Rnf17, Rnpepl1,
Rpa3, Rph3a, Rpl10a, Rpl21, Rpl37, Rplp2, Rpp38, Rprm, Rps14, Rps15, Rps15a, Rps16, Rps17, Rps19bp1, Rps29, Rps6ka4, Rpusd1, Rrad, Rrn3, Rsad1, Rtn4, Rtn4rl2, Runx1t1, Ryk, S100a1,
Cabp1, Saa1, Sac3d1, Sall1, Sall3, Samd10, Sap18, Scamp2, Scarb1, Scfd1, Scg3, Scn1b, Scube3, Scyl3, Sdc4, Sdcbp2, Sdf2l1, Sec14l1, Sec22a, Sec22c, Sec23a, Sec23ip, Sec61b, Sec63, Sema3f,
Sema4d, Sema6a, Sephs2, Serping1, Sesn2, Setd3, Setd6, Setdb2, Sfrp1, Sfxn1, Sfxn3, Sgta, Sh2b1, Sh2b3, Sh3bgrl3, Sh3gl1, Sh3pxd2a, Shank3, Shcbp1, Shmt1, Shmt2, Shroom3, Sigirr, Sim1, Sipa1,
Sirt1, Sirt6, Six2, Ski, Slc12a2, Slc12a4, Slc16a11, Slc16a13, Slc16a14, Slc16a3, Slc16a6, Slc16a8, Slc1a3, Slc20a1, Slc22a13, Slc25a11, Slc25a19, Slc25a25, Slc25a32, Slc25a33, Slc26a5, Slc29a2, Slc2a3, Slc35a2, Slc35b2,
Slc35b3, Slc37a3, Slc38a2, Slc39a10, Slc44a5, Slc5a3, Slc5a5, Slc6a6, Slc7a6, Slc7a9, Slc9d1, Slco2a1, Slco2b1, Slk, Smad5, Smad6, Smad7, Smap1, Smarca5, Smarcad1, Smarcd1, Smchd1, Smg5, Smpd4, Smtnl1,
Smyd3, Snai1, Snap23, Snap29, Snapc2, Snf8, Snrpb2, Snx24, Snx3, Socs2, Socs7, Son, Sox2, Sox30, Sox4, Sox6, Sp4, Spcs3, Speg, Spg7, Spo11, Spop, Spred2, Spry1, Spry2,
Srd5a1, Srgap3, Srm, Srp9, Srrm2, Srxn1, Ssh1, Ssr1, Sstr3, Ssx2ip, St3gal4, St6galnac2, St8sia1, Stag3, Stambp, Steap3, Stk17b, Stk31, Stk39, Stk40, Stmn1, Stmn2, Strn4, Stx16, Stxbp1,
Sulf1, Sumf2, Sumo2, Sumo3, Supt3, Supt4a, Surf6, Susd2, Susd4, Susd5, Svil, Syncrip, Syne2, Syngr1, Syngr2, Synpo, Syp, Sypl2, Syt17, Sytl1, Taf1c, Taf6, Tanc2, Tap1, Tarbp2,
Tbkbp1, Tbl1x, Tbx2, Tbx3, Tbx5, Tcea2, Tcea3, Tcfl5, Tchp, Tead4, Tesc, Tex12, Tex19.1, Tex264, Tgds, Tgoln2, Thap3, Thnsl1, Thoc6, Thra, Thtpa, Thyn1, Tial1, Ticam1, Tie1,
Timm10, Tinf2, Tiparp, Tjp3, Tk1, Tk2, Tle3, Tle4, Tlx2, Tlx3, Tm6sf2, Tm7sf3, Tm9sf2, Tmed9, Tmem147, Tmem14a, Tmem158, Tmem168, Tmem186, Tmem40, Tmem53, Tmem54, Tmem59, Tmem63a, Tmem64,
Tmem68, Tmem79, Tmem88, Tmtc2, Tmtc4, Tmub1, Tnfaip8l1, Tnfaip8l2, Tnfrsf12a, Tnfrsf1a, Tnfrsf25, Tnfsf13b, Tnk2, Tnnc2, Tnni3, Tnrc6b, Tns3, Tor1aip1, Tor1b, Tox3, Tpbg, Tpk1, Tradd, Traf1, Traf4,
Tram1, Trex1, Trim10, Trim15, Trim24, Trim28, Trim29, Trim33, Trim44, Trim46, Trim52, Trim6, Trim62, Trim72, Trip4, Trmt1, Trpm4, Trpm7, Tsc22d1, Tsc22d4, Tspan2, Tspan4, Tspyl5, Ttc13, Ttc24,
Ttf2, Ttyh3, Tuba8, Tubb2b, Tufm, Tusc1, Tyk2, Tyro3, Ubb, Ubc, Ube2b, Ube2e2, Ube2l3, Ube3b, Ube3c, Ubl5, Ubp1, Uchl3, Uck2, Ugcg, Umod, Unc13a, Unc13d, Unc5d, Upk2,
Ush1g, Usp12, Usp22, Usp29, Usp48, Usp7, Usp9x, Vars2, Vat1, Vax2, Vdac1, Vdac3, Vdr, Vezt, Vgf, Vkorc1l1, Vps16, Vps41, Vps4a, Vtcn1, Wbp1, Wbp11, Wbp2, Wdr18, Wdr38,
Wdr41, Wdr46, Wdr54, Wdr74, Wdr77, Wdsub1, Wfdc1, Wfikkn1, Wnk1, Wnk4, Wnt10b, Wnt6, Wnt7b, Wtip, Xkr5, Xrcc1, Xrn1, Yeats4, Yrdc, Ythdf2, Ywhae, Ywhaq, Ywhaz, Zbtb12, Zbtb2,
Zbtb34, Zbtb44, Zbtb7a, Zbtb7b, Zbtb8os, Zc3h12a, Zc3h7a, Zc3h8, Zc3hav1l, Zcchc3, Zcwpw1, Zdhhc18, Zdhhc19, Zdhhc5, Zfhx2, Zfyve16, Zic2, Zic5, Znhit3, Znrf4, Zpbp, Zpbp2, Zscan10, Zswim1, Zswim5,
Zyx

Gene list: SETDB1 19884255 ChIP-Seq MESCs Mouse
Study: PMID:19884255
